Organism: Rattus norvegicus
Source: miEAA, GO Annotations indirect mature

microRNAs (21):
- rno-let-7d-5p
- rno-miR-1-3p
- rno-miR-122-5p
- rno-miR-124-3p
- rno-miR-133a-3p
- rno-miR-141-3p
- rno-miR-144-3p
- rno-miR-155-5p
- rno-miR-17-5p
- rno-miR-181c-5p
- rno-miR-190a-5p
- rno-miR-193b-3p
- rno-miR-199a-5p
- rno-miR-203a-3p
- rno-miR-21-5p
- rno-miR-27a-3p
- rno-miR-27b-3p
- rno-miR-29a-3p
- rno-miR-344b-1-3p
- rno-miR-350
- rno-miR-98-5p

microRNA set: inflammatory response (GO:0006954)
